microRNA set: AUACACA
Species: Rattus norvegicus
Database: miEAA, miRBase Seed family mature

microRNAs (1):
- rno-miR-6216
